Organism: Homo sapiens
Source: miEAA, NPInter mature

microRNAs (82):
- hsa-miR-106a-3p
- hsa-miR-106b-3p
- hsa-miR-1184
- hsa-miR-1205
- hsa-miR-125a-3p
- hsa-miR-1285-3p
- hsa-miR-1296-5p
- hsa-miR-130a-3p
- hsa-miR-140-3p
- hsa-miR-145-3p
- hsa-miR-15a-3p
- hsa-miR-15b-3p
- hsa-miR-16-1-3p
- hsa-miR-185-3p
- hsa-miR-1909-3p
- hsa-miR-194-3p
- hsa-miR-195-3p
- hsa-miR-1976
- hsa-miR-20b-3p
- hsa-miR-214-3p
- hsa-miR-216a-3p
- hsa-miR-216b-5p
- hsa-miR-23a-3p
- hsa-miR-23b-3p
- hsa-miR-24-2-5p
- hsa-miR-25-3p
- hsa-miR-27b-3p
- hsa-miR-28-3p
- hsa-miR-298
- hsa-miR-29a-3p
- hsa-miR-29b-2-5p
- hsa-miR-29c-3p
- hsa-miR-3065-3p
- hsa-miR-3139
- hsa-miR-3140-3p
- hsa-miR-3151-5p
- hsa-miR-3166
- hsa-miR-3173-3p
- hsa-miR-3183
- hsa-miR-32-3p
- hsa-miR-323b-3p
- hsa-miR-324-3p
- hsa-miR-363-3p
- hsa-miR-367-3p
- hsa-miR-382-3p
- hsa-miR-424-3p
- hsa-miR-4254
- hsa-miR-4260
- hsa-miR-4283
- hsa-miR-4291
- hsa-miR-4310
- hsa-miR-4314
- hsa-miR-485-3p
- hsa-miR-497-3p
- hsa-miR-503-3p
- hsa-miR-509-3-5p
- hsa-miR-509-3p
- hsa-miR-5195-3p
- hsa-miR-519d-3p
- hsa-miR-520f-3p
- hsa-miR-526b-3p
- hsa-miR-548n
- hsa-miR-548t-5p
- hsa-miR-550a-5p
- hsa-miR-561-3p
- hsa-miR-564
- hsa-miR-602
- hsa-miR-612
- hsa-miR-614
- hsa-miR-615-3p
- hsa-miR-621
- hsa-miR-629-3p
- hsa-miR-630
- hsa-miR-638
- hsa-miR-708-3p
- hsa-miR-760
- hsa-miR-761
- hsa-miR-764
- hsa-miR-92a-1-5p
- hsa-miR-92b-3p
- hsa-miR-93-3p
- hsa-miR-933

microRNA set: DLST
